Organism: Xenopus tropicalis
Source: Alliance of Genome Resources disease annotations
Evidence codes: IEA electronic annotation

Associated genes (1):
- nfix (nuclear factor I X): implicated via orthology, IEA based on NFIX (Hsa), Nfix (Mmu)

Disease: Malan syndrome
A bone development disease that is characterized by overgrowth, advanced bone age, macrocephaly, and dysmorphic facial features and that has material basis in heterozygous mutation in the NFIX gene on chromosome 19p13.13.
Identifier: DOID:0112102
Synonyms: Malan overgrowth syndrome; MALNS; SOTOS2; Sotos syndrome 2
Parent terms: is a autosomal dominant disease; is a bone development disease
